Lachesis acrochorda: curated Gene Ontology annotations
Source: UniProt-GOA
Evidence codes: EXP inferred from experiment

A2-type glycerophospholipase activity (molecular function, GO:0004623)
- C0HMB2 (Acidic phospholipase A2): enables, EXP PMID:38013057

extracellular region (cellular component, GO:0005576)
- C0HMB2: located in, EXP PMID:38013057
